Organism: Homo sapiens
Source: Harmonizome dataset COMPARTMENTS Curated Protein Localization Evidence Scores 2025
Set type: cellular component
Association: protein-cellular component associations by integrating evidence from manual literature curation
Measurement: association by literature curation

Genes (162):
MYH10, PIK3C3, ANKRD45, LUZP1, MTCL1, CEP55, GNAI1, KLHDC8B, HSP90B1, GNAI3, GNAI2, GMNN, SSH1, CENPE, CENPF, AGBL5, RALB, VPS37B, ANXA2, ZFYVE19, ZFYVE26, CDK1, ANXA11, CEP44, RAB11FIP4,
RAB11FIP3, OR2A4, UVRAG, PLK1, SEPTIN12, RAP2A, CCDC146, DCDC1, PDZD2, PKP4, ECT2, ALKBH4, SCCPDH, JTB, RACGAP1, CDC42, VPS4A, EML4, HEPACAM2, PKN1, PKN2, CTDP1, MICAL1, KIF20A, KATNA1,
BIRC6, BIRC5, SIRT2, EML3, KEAP1, RACK1, ARL3, RAN, IST1, HSPA5, CDCA8, PDCD6IP, CHMP4C, SH3GLB1, CHMP4B, HNRNPU, SLC2A1, KIF13A, GDI1, SPART, TTC19, NUP62, SPAST, ERH, USP8,
MAP10, NUDC, TTC28, ARL2BP, MPLKIP, IQGAP1, MTCL2, KIF4A, ATXN10, TBCK, NOAZFP, DDX11, RAB8A, CTNND1, SSNA1, NCAPG, AURKC, RCC2, KLHL9, DAPK3, CLIC4, ENTR1, ALPK3, ARL8A, ARL8B,
AURKA, TRAPPC14, STK17B, NEXMIF, USP3, FOXL2, SEPTIN1, VPS4B, CENPC, IL16, MBD5, CCDC66, LYRM1, ANLN, MICAL3, YPEL5, PIK3CB, CHMP1B, MSRA, TEX14, CHMP1A, FAM50B, CHMP2B, AURKB, INCENP,
RAD21, NAT10, ANKRD54, AGAP2, CPEB3, CHMP7, CHMP5, SAFB, BCL3, MARK4, CHMP6, KATNBL1, DEFA5, SVIL, PRC1, KIF23, KIF20B, MITD1, RNF103-CHMP3, CRMP1, CELF2, GNL3, CHAMP1, DTNBP1, CEP126,
WIZ, KIF14, SLC25A23, TOPORS, CHMP2A, URB2, EXOC7, CENPV, ARF6, USP50, MAPRE3, PSRC1

Gene list: Midbody
A thin cytoplasmic bridge formed between daughter cells at the end of cytokinesis. The midbody forms where the contractile ring constricts, and may persist for some time before finally breaking to complete cytokinesis. (Gene Ontology, GO_0030496)
Link: http://amigo.geneontology.org/amigo/term/GO:0030496
